GO0050804 regulation of synaptic transmission
Homo sapiens, miEAA, miRWalk GO mature

microRNAs (15):
- hsa-miR-10a-5p
- hsa-miR-128-3p
- hsa-miR-130b-3p
- hsa-miR-138-5p
- hsa-miR-192-5p
- hsa-miR-19b-3p
- hsa-miR-200c-3p
- hsa-miR-21-5p
- hsa-miR-215-5p
- hsa-miR-26b-5p
- hsa-miR-30b-5p
- hsa-miR-335-5p
- hsa-miR-3691-5p
- hsa-miR-744-5p
- hsa-miR-92a-3p
